GO term: 2',3'-cyclic GMP-AMP synthase activity
Species: Arabidopsis thaliana
Database: Gene Ontology annotations
Description: Catalysis of the reaction: ATP + GTP = 2 diphosphate + cyclic G-P(2'-5')A-P(3'-5') (cyclic 2',3' GAMP).
Identifier: GO:0061501
Synonyms: 2',3' cyclic GMP-AMP synthase activity; 2',3' cyclic-GMP-AMP synthase activity; cyclic 2',3' GAMP synthase activity
Parent terms: is a cyclic GMP-AMP synthase activity
Aspect: molecular function
Evidence codes: IDA direct assay; IMP mutant phenotype

Genes annotated directly (1):
- AT1G47370 (Toll-Interleukin-Resistance (TIR) domain family protein): enables, IDA PMID:35597242; IMP PMID:35597242
